# lateral tuberal nucleus

Organism: Homo sapiens
Source: Harmonizome dataset TISSUES Text-mining Tissue Protein Expression Evidence Scores
Set type: tissue
Association: protein-tissue associations from automated text-mining of biomedical literature
Measurement: association by text-mining

Nerve cell nuclei situated ventrally in the intermediate hypothalamic region, mainly in the lateral hypothalamic area. (BRENDA Tissue and Enzyme Source Ontology, BTO_0002481)

Genes (22):
- ASIP (agouti signaling protein)
- NPFFR1 (neuropeptide FF receptor 1)
- AGRP (agouti related neuropeptide)
- SERPINA2 (serpin family A member 2 (gene/pseudogene))
- B4GALNT2 (beta-1,4-N-acetyl-galactosaminyltransferase 2 (SID blood group))
- SST (somatostatin)
- PENK (proenkephalin)
- SCG2 (secretogranin II)
- NLE1 (notchless homolog 1)
- CALB2 (calbindin 2)
- MC4R (melanocortin 4 receptor)
- PVALB (parvalbumin)
- GCK (glucokinase)
- CRH (corticotropin releasing hormone)
- NPS (neuropeptide S)
- LEPR (leptin receptor)
- GAL (galanin and GMAP prepropeptide)
- PDYN (prodynorphin)
- MAPT (microtubule associated protein tau)
- CALB1 (calbindin 1)
- POMC (proopiomelanocortin)
- TSPO (translocator protein)
